ATP-dependent microtubule motor activity, minus-end-directed (GO:0008569)
Caenorhabditis elegans, WormEnrichr library Coexpression Predicted GO Molecular Function 2018

Set type: genes predicted for the term from their co-expression with genes already linked to it

Genes (138):
- aex-3 (MAP kinase-activating death domain protein)
- alkb-8 (Fe2OG dioxygenase domain-containing protein)
- ama-1 (DNA-directed RNA polymerase II subunit RPB1)
- apc-17 (Anaphase-promoting complex subunit 1)
- arid-1 (AT-rich interactive domain-containing protein arid-1)
- ark-1 (Ack-related non-receptor tyrosine kinase)
- atl-1 (Serine/threonine-protein kinase ATR;non-specific serine/threonine protein kinase)
- atm-1 (Serine/threonine-protein kinase ATM)
- B0198.3 (Protein kinase domain-containing protein)
- bbs-1 (BBSome complex member BBS1)
- bbs-4 (BBSome complex member bbs-4)
- bbs-5 (BBSome complex member bbs-5)
- cdkl-1 (Cyclin-dependent kinase-like 1;cyclin-dependent kinase)
- ceh-44 (Homeobox protein cut-like ceh-44)
- cls-2 (Protein CLASP-2;TOG domain-containing protein)
- cmtr-1 (Cap-specific mRNA (nucleoside-2'-O-)-methyltransferase 1)
- cpna-5 (Copine family protein 5)
- cpsf-1 (Cleavage/polyadenylation specificity factor A subunit C-terminal domain-containing protein;putative cleavage and polyadenylation specificity factor subunit 1)
- cyk-3 (Ubiquitin carboxyl-terminal hydrolase cyk-3)
- daf-19 (RFX-like transcription factor daf-19)
- daf-2 (Insulin-like receptor subunit beta;Protein kinase domain-containing protein;receptor protein-tyrosine kinase)
- ddb-1 (DNA damage-binding protein 1)
- depd-5 (DEP domain-containing protein)
- dma-1 (LRRCT domain-containing protein)
- dyf-18 (Protein kinase domain-containing protein)
- eel-1 (HECT-type E3 ubiquitin transferase)
- egl-19 (Voltage-dependent L-type calcium channel subunit alpha)
- egl-2 (Potassium voltage-gated channel protein eag)
- F10G7.10 (E3 ubiquitin-protein ligase)
- F46F11.1 (Inositol hexakisphosphate and diphosphoinositol-pentakisphosphate kinase)
- gcn-2 (Eukaryotic translation initiation factor 2-alpha kinase gcn-2)
- glr-1 (Glutamate receptor 1)
- glr-8 (Ionotropic glutamate receptor L-glutamate and glycine-binding domain-containing protein)
- gop-1 (Protein CLEC16A homolog)
- H03A11.2 (NLPC_P60 domain-containing protein)
- hgap-2 (Ral GTPase-activating protein subunit alpha/beta N-terminal domain-containing protein;Rap-GAP domain-containing protein)
- ift-74 (Intraflagellar transport protein 74 homolog)
- jkk-1 (Dual specificity mitogen-activated protein kinase kinase jkk-1)
- jnk-1 (Stress-activated protein kinase jnk-1)
- kcnl-3 (Small conductance calcium-activated potassium channel-like protein 3)
- kdin-1 (KAP NTPase domain-containing protein)
- klp-12 (Kinesin-like protein klp-12)
- klp-16 (Kinesin motor domain-containing protein)
- klp-18 (Kinesin motor domain-containing protein)
- klp-19 (Kinesin-like protein klp-19)
- klp-7 (Kinesin-like protein)
- lars-1 (Leucine--tRNA ligase)
- let-363 (Target of rapamycin homolog)
- let-716 (rRNA biogenesis protein RRP5)
- lgc-20 (Neurotransmitter-gated ion-channel ligand-binding domain-containing protein)
- lgc-26 (Acetylcholine receptor-like protein cup-4)
- lgc-28 (Acetylcholine receptor-like protein cup-4)
- lgc-4 (Ligand-gated ion channel 4)
- lim-4 (LIM/homeobox protein lim-4)
- lrk-1 (Leucine-rich repeat serine/threonine-protein kinase 1)
- magi-1 (Guanylate kinase;Membrane-associated guanylate kinase, WW and PDZ domain-containing protein 2;PDZ domain-containing protein)
- mapk-15 (Mitogen-activated protein kinase 15)
- met-2 (Histone-lysine N-methyltransferase met-2)
- mrp-6 (Multidrug resistance-associated protein lethal(2)03659)
- msh-5 (MutS protein homolog 5)
- mtm-1 (Phosphatidylinositol-3,5-bisphosphate 3-phosphatase mtm-1)
- nhl-2 (B box-type domain-containing protein)
- nkcc-1 (Solute carrier family 12 member 1;Solute carrier family 12 member 9)
- nmy-2 (Myosin-11)
- nrps-1 (Fatty acid synthase)
- osm-3 (Osmotic avoidance abnormal protein 3)
- osm-5 (Intraflagellar transport protein 88 homolog)
- pac-1 (GTPase-activating protein pac-1;PH domain-containing protein;Rho-GAP domain-containing protein)
- par-1 (Serine/threonine-protein kinase par-1)
- par-3 (PDZ domain-containing protein;Partitioning defective protein 3)
- pezo-1 (Piezo-type mechanosensitive ion channel component 1)
- phka-1 (Phosphorylase b kinase regulatory subunit;putative phosphorylase b kinase regulatory subunit alpha)
- phkb-1 (Phosphorylase b kinase regulatory subunit)
- pifk-1A (1-phosphatidylinositol 4-kinase;PhosphoInositide Four Kinase (PI-4 Kinase))
- plc-1 (1-phosphatidylinositol 4,5-bisphosphate phosphodiesterase epsilon-1;Phosphoinositide phospholipase C)
- plx-1 (Sema domain-containing protein)
- pmr-1 (Calcium-transporting ATPase)
- pole-1 (DNA polymerase epsilon catalytic subunit)
- polq-1 (DNA polymerase theta)
- prp-8 (Pre-mRNA-splicing factor 8 homolog)
- psme-4 (Proteasome activator complex subunit 4)
- ptp-3 (Tyrosine-protein phosphatase Lar-like;protein-tyrosine-phosphatase)
- R06F6.8 (Guanine nucleotide exchange factor subunit R06F6.8)
- rde-1 (Piwi domain-containing protein)
- ric-19 (Resistance to inhibitors of cholinesterase protein 19)
- rin-1 (Protein kinase domain-containing protein;Protein sprint;Rab-GAP TBC domain-containing protein;SH2 domain-containing protein;TLDc domain-containing protein;VPS9 domain-containing protein)
- rpm-1 (E3 ubiquitin-protein ligase rpm-1)
- rpoa-1 (DNA-directed RNA polymerase I subunit RPA1;DNA-directed RNA polymerase subunit)
- rrc-1 (GTPase-activating protein rrc-1)
- rrf-2 (RNA-directed RNA polymerase)
- rrf-3 (RNA-directed RNA polymerase)
- sad-1 (Serine/threonine kinase SAD-1)
- set-16 (PHD-type domain-containing protein)
- shk-1 (Potassium voltage-gated channel protein shk-1)
- slo-1 (BK channel;Calcium-activated potassium channel slo-1)
- smg-1 (Serine/threonine-protein kinase smg-1)
- snrp-200 (U5 small nuclear ribonucleoprotein 200 kDa helicase)
- ssl-1 (Helicase ssl-1)
- syd-1 (Rho GTPase-activating protein syd-1)
- T04C9.1 (Rho GTPase-activating protein 26;SH3 domain-containing protein)
- taf-1 (Bromo domain-containing protein;Transcription initiation factor TFIID subunit 1)
- tag-180 (VWFA domain-containing protein)
- tat-3 (Phospholipid-transporting ATPase)
- tbc-17 (CRC domain-containing protein;Rab-GAP TBC domain-containing protein)
- tbc-9 (Rab-GAP TBC domain-containing protein)
- tcer-1 (Transcription elongation regulator 1;WW domain-containing protein)
- toe-1 (HEAT repeat-containing protein 1 homolog)
- trr-1 (Transcription-associated protein 1)
- twk-11 (Potassium channel domain-containing protein)
- ubr-1 (E3 ubiquitin-protein ligase ubr-1)
- ubr-4 (UBR-type domain-containing protein)
- unc-10 (Rab-3-interacting molecule unc-10)
- unc-104 (Kinesin-like protein unc-104)
- unc-13 (Phorbol ester/diacylglycerol-binding protein unc-13;Protein kinase C)
- unc-14 (RUN domain-containing protein)
- unc-16 (JNK-interacting protein)
- unc-2 (Voltage-dependent calcium channel type A subunit alpha-1)
- unc-3 (Transcription factor unc-3)
- unc-31 (Calcium-dependent secretion activator)
- unc-36 (Voltage-dependent calcium channel unc-36)
- unc-38 (Acetylcholine receptor subunit alpha-type unc-38)
- unc-53 (Adapter protein unc-53;Calponin-homology (CH) domain-containing protein)
- unc-63 (Acetylcholine receptor subunit alpha-type unc-63)
- unc-68 (Ryanodine receptor)
- unc-73 (CRAL-TRIO domain-containing protein;DH domain-containing protein;Rho guanine nucleotide exchange factor 26;Triple functional domain protein)
- unc-77 (Sodium leak channel NALCN)
- unc-80 (Protein unc-80)
- unc-86 (Transcription factor unc-86)
- uso-1 (Uso1_p115_head domain-containing protein)
- vab-1 (Ephrin receptor 1)
- vab-10 (Calponin-homology (CH) domain-containing protein;GAR domain-containing protein;Microtubule-actin cross-linking factor 1;Nesprin-1;Spectrin beta chain)
- vars-1 (valine--tRNA ligase)
- wdr-60 (WD Repeat protein)
- Y54E10A.11 (E3 ubiquitin-protein ligase listerin)
- Y54E2A.4 (Activating signal cointegrator 1 complex subunit 3;SEC63 domain-containing protein)
- Y57G11C.22 (PRKCA-binding protein)
- znfx-1 (NFX1-type zinc finger-containing protein 1 homolog)
- zyg-9 (Zygote defective protein 9)
